# CDK8-IN-12

Organism: Homo sapiens
Source: Probes & Drugs

Targets (11):
- CCNB1 (cyclin B1): biochemical pActivity 5.72
- CCNC (cyclin C): biochemical pActivity 7.85
- CCNT1 (cyclin T1): biochemical pActivity 5.75
- CDK1 (cyclin dependent kinase 1): biochemical pActivity 5.72
- CDK8 (cyclin dependent kinase 8): biochemical pActivity 7.85
- CDK9 (cyclin dependent kinase 9): biochemical pActivity 5.75
- CYP3A4 (cytochrome P450 family 3 subfamily A member 4): biochemical pActivity 5.34
- GSK3A (glycogen synthase kinase 3 alpha): biochemical pActivity 7.89
- GSK3B (glycogen synthase kinase 3 beta): biochemical pActivity 7.75
- KCNH2 (potassium voltage-gated channel subfamily H member 2): cellular pActivity 4.96
- PRKCQ (protein kinase C theta): biochemical pActivity 6.96
